axon extension involved in axon guidance
Rattus norvegicus, Gene Ontology annotations

The long distance growth of a single cell process, that is involved in the migration of an axon growth cone, where the migration is directed to a specific target site by a combination of attractive and repulsive cues.

Identifier: GO:0048846
Parent terms: is a axon extension; part of axon guidance
Aspect: biological process
Evidence codes: IEA electronic annotation; IMP mutant phenotype; ISO sequence orthology; ISS sequence or structural similarity

Genes annotated directly (5):
- Sema3f (semaphorin 3F): involved in, IEA; ISO
- Smo (smoothened, frizzled class receptor): involved in, IMP PMID:19447091
- Slit1 (slit guidance ligand 1): involved in, IEA; ISO
- Alcam (activated leukocyte cell adhesion molecule): involved in, ISS
- Nrp1 (neuropilin 1): involved in, IEA; ISO

Genes annotated directly: involved in, ISO (4):
- Slit2 (slit guidance ligand 2)
- Sema3a (semaphorin 3A)
- Nrp2 (neuropilin 2)
- Slit3 (slit guidance ligand 3)
